Neoplasm Metastasis (part 1 of 2)
Homo sapiens, Harmonizome dataset CTD Gene-Disease Associations

Link: http://ctdbase.org/detail.go?type=disease&acc=MESH:D009362
Set type: disease
Association: gene-disease associations by manual literature curation
Measurement: association by literature curation

Genes (5433):
MIR638, SERPINB5, SCHLAP1, EHMT2, CSF1R, NCOA1, IBSP, TYMP, TP63, EPOR, PPIA, MIR125A, ITGB1, LY96, ABCB1, IGF1, MIR155, FADD, IL18, SOD2, MAPK3, MAPK1, MAPK9, ERCC1, ERCC4,
OSM, MIR370, KRAS, MIR18B, LCN2, AHR, CXCR4, DAPK1, TNF, MIR34C, MIR34B, MIR342, CSTA, MIR100, PLAU, CLIC1, DMD, GAB2, NPPA, RECK, CAV1, MIR221, MIR224, ACE, MET,
PRNP, MIR181D, MIR181C, MIR96, MIR99B, MIR503, ACKR3, CDH2, EPO, PIK3C2B, MMP9, MMP2, MMP1, FGF13, PDE5A, CD82, MALAT1, ANXA1, PMS2, PXN, ANGPTL4, MMP10, EEF1B2, MIR106A, MIR532,
TWIST1, SNAI2, SNAI1, FLT1, TP53, VEGFA, MYLK, SP1, RAC1, PTGS2, S100A4, MTHFR, TNFAIP8, MIR205, MIR20B, MIR564, MIR566, RPS6KA3, SPP1, TGFBR2, MIR197, BSG, MIR19A, SLC39A4, SLC39A6,
CAT, TGFB1, TNFSF10, MIR31, EML4, TFPI2, DPYD, TCL1B, GJB1, NME1, MTDH, MIR30E, MIR30A, EGFR, CDH1, MED28, ALK, MIR595, AGTR2, AGTR1, CFL1, HRH2, NDRG1, PLAUR, MLH1,
MIR222, ARHGDIA, ERBB2, PTEN, EEF2, VIP, CD44, MIR519C, CXCL12, IL6, IL2, MIR203A, TLR4, GDF15, ESR1, EGF, MIR148B, CSF3, MIR130B, MIR130A, MYC, ALOX5, HSP90AA1, PROX1, DHFR,
MIR99A, GPX2, HPSE, STAT3, ALDOA, SLC7A11, CASP3, CDKN1A, RELA, PARP1, BCL2, AKT1, NFKBIA, CASP8, CCND1, BIRC5, JUN, CASP9, IL1B, BAX, CDKN1B, BCL2L1, ICAM1, NFKB1, CDK1,
CDK2, RB1, FAS, IFNG, PCNA, MCL1, CTNNB1, XIAP, MAPK8, CCNB1, H2AX, CYP1A1, CDK4, FOS, ABCC1, CCNE1, BAD, COL1A1, HIF1A, CCL2, HMOX1, CYCS, CASP7, CYP1A2, CCNA2,
CXCL8, MAP2K1, PPARG, GSTP1, GSK3B, NOS2, F3, BID, VCAM1, DDIT3, DUSP1, CFLAR, CCND2, TYMS, LHB, SERPINE1, MAPK14, BIRC3, E2F1, PRKCD, NFE2L2, VIM, TIMP1, FASLG, FSHB,
NQO1, CEBPB, PTK2, THBS1, GADD45A, IL10, GSTM1, ABCG2, CYP3A4, HSPB1, FGF2, GCLC, HRAS, FN1, IGF1R, EIF4EBP1, IGFBP3, BIRC2, GPX1, HSPA5, CCND3, SOD1, ABCC2, EGR1, BAK1,
RAF1, NR3C1, MMP3, EDN1, TNFRSF10B, BCL2L11, SRC, IRS1, MKI67, PPARA, MDM2, TIMP2, ANXA2, RPS6KB1, TGFA, TERT, IKBKB, CXCL10, CCN1, CDKN2A, CCN2, CASP6, CHEK2, NOS3, TOP2A,
MPO, CYP2E1, MTOR, FOXO3, STAT1, CSF2, GSR, ACTA2, KRT8, GSTA4, CYP1B1, STAR, LDHA, CD14, TIMP3, BRCA1, CDC20, SOCS3, SQSTM1, NCF1, GSTM2, SGK1, ATF3, FOXO1, SLC3A2,
MMP13, IGFBP5, SERPINH1, CITED2, IL4, CHEK1, BDNF, ALDH1A1, AURKA, ODC1, ATM, CD36, NR1I2, GPX3, TXNRD1, IL1A, RAD51, EIF4E, CTSL, DFFA, POU5F1, ALB, SREBF1, XBP1, TFF1,
ATF2, CDC6, CREBBP, COL18A1, FGF7, BTG2, ATF4, CREB1, TFPI, PMAIP1, BNIP3, DDIT4, HSPA1A, INSIG1, AURKB, GSTA1, CDC25C, HSPA1B, NRG1, IL12B, LDLR, XDH, TNFRSF11B, CDC25B, SMAD3,
TNFRSF1A, AIFM1, CXCL1, ABCC5, UGT1A1, CHUK, SLC2A1, IL12A, MAP2K2, GSTA2, ID1, MGMT, JUNB, ITPR1, GCLM, ID2, CDK6, MAD2L1, EPHX1, HBEGF, CCNB2, PDCD4, LMNA, AXL, ABCC3,
RAMP1, PLA2G4A, PIK3CA, CYP19A1, XRCC5, F2R, PRKCA, TAGLN, CCNE2, COL1A2, PLK1, TFAP2A, CYP17A1, AREG, BBC3, AR, XRCC1, KRT18, DIABLO, PCK1, WNT5A, IGFBP4, EGR2, GADD45B, MYOF,
GADD45G, IGFBP1, DKK1, CCL5, CFTR, AKAP12, HMGCS1, SPARC, CYP11A1, CEBPA, CLDN4, PLAT, SULT1A1, SAT1, TH, TSC2, LPL, RPS6, CASP2, NRP1, KPNA2, BUB1, CEBPD, CALR, ARG1,
NOTCH1, MAP1LC3B, AKR1C3, TFRC, RHOB, TSC22D1, STMN1, MMP14, AGT, SERPINB2, CP, SMAD7, ASS1, FKBP5, ANXA3, E2F2, CASP1, CYBA, APEX1, ARNT, BMP4, PLA2G2A, FYN, MT1X, IL1R1,
TNFRSF21, CCNG1, SMAD2, CTSB, HES1, BECN1, KLF4, HMGB2, ABL1, IER3, EZR, RRM2, APP, UGT1A6, IGF2, TXNIP, SRXN1, PPARD, ZEB1, KIT, HSPD1, POR, LGALS3, TAP1, NR1H3,
DCT, CLU, HSPA9, FABP4, PTCH1, MMP12, PMP22, EDNRB, KIF23, SLC40A1, MAP2K6, CDKN2C, MSH2, POSTN, TNFSF11, SFN, BMP7, GATA4, HSPE1, GSTA3, PRKCE, CDKN1C, ALPL, PLD1, S100A8,
CA2, MYB, CD151, BGLAP, NGF, APAF1, EPCAM, EFNA1, CRYAB, TK1, SLC16A1, ALAS2, RHOA, HMGCS2, CASP12, VLDLR, PKP2, CYBB, TNFRSF10A, SLC22A5, ANXA5, RBL1, BCR, EMP1, DUSP6,
IGFBP2, HGF, FASN, KIF15, RPS6KA1, STC2, GSTM3, KEAP1, NFE2L1, PRDX2, CAPN2, HDAC1, PDE4B, TJP1, LOX, ACTB, CYP3A5, ESR2, MT2A, DNMT3B, GART, DNMT1, GJA1, KDR, NQO2,
G0S2, CDC25A, CXCL2, FSCN1, PDLIM5, MGST1, PIK3R1, SLC1A5, PDGFRA, OCLN, CKS2, COL4A1, GATA3, UCP2, PDGFRB, E2F3, PAICS, SRM, RORA, PPP1R15A, MCM2, MSMO1, CYP2C9, PDGFB, PAWR,
ITGA5, MCM7, HTRA2, TGFB2, FDPS, FGF1, ME1, SLC29A1, GOT1, GPX4, PDK1, MT3, PRC1, PHLDA1, INSR, PRKCB, DCN, GAP43, HMGCR, PTTG1, ATR, HSPA8, HMGB1, GFAP, BMAL1,
STAT6, MVP, PLEKHA5, HMMR, ID3, TPI1, TNFAIP6, CDKN2B, PDIA3, TUBB, TANK, PRKCI, OAT, UNG, ALAD, TPM1, TP53INP1, HSF1, PRKCZ, MYBL2, PLK2, MAP3K1, TRPV1, IRF1, LYN,
FADS2, RXRA, CPT1A, MMP7, RRM2B, ZFP36L2, PNRC1, BCAR1, IVNS1ABP, RAB31, PDGFA, TAT, HSD17B2, CD9, ITGAM, BTG1, TPM3, ERBB3, SELENOP, PLIN2, PTGS1, FHL2, IGFBP7, ATP2B1, SKP2,
HSPA2, IL17RB, AFP, TENT5C, COL3A1, MGP, GDNF, ITGAV, BLVRB, EZH2, TRAF2, ELF3, NOX4, B2M, PERP, ARF1, IL1R2, SCD, PPARGC1A, NAMPT, NR1I3, CLDN1, TGIF1, LGALS8, MAOA,
HSP90B1, TNFAIP3, GRN, KLF10, GSS, ETS1, CD40LG, PROM1, GLUL, FUCA1, CDC42, MCM4, DSC2, PKM, SFRP2, NRIP1, PER1, GLS, CX3CL1, SNCA, ARL4C, ERBB4, HSD11B2, IDI1, MBP,
SLC7A5, SLC5A5, BRCA2, INHBA, BUB3, F2, GAPDH, HMGA2, ANGPT1, LEP, QSOX1, PON1, BUB1B, PSD3, PIM1, G6PD, PTPN1, KLK3, TRIB3, S100P, OPTN, STAT5B, KAT2B, RRM1, IFIT1,
KIF20A, IL23A, SDC4, ELK1, ARL6IP5, RBPMS, TNC, CCNG2, SULT2A1, ITGA2, MFGE8, GHR, ATP1A1, SIRT1, CCL4, SLC2A2, HNRNPH1, SPON1, STAT2, RFC3, NR2F2, MAP2K3, SERPINE2, LMNB1, ENC1,
INS, BNIP3L, HERPUD1, PECAM1, PLCB1, LAMC1, MIF, CD80, ENPP2, CKB, SPHK1, TOP1, RPL6, S100A11, ECHS1, COL6A3, CCT2, FUBP1, NRTN, UGDH, AKT2, BORA, CTSD, IL2RA, TSC22D3,
LIG1, ATF5, MCM10, TPD52, ACAA2, PLCG1, TNFRSF1B, RPA1, SYNJ2, BIK, GPNMB, CHKA, CDH11, PSMC2, FHL1, TTK, FTL, PTK2B, ALDH2, PRKD3, NOG, TCF3, TRIB2, RHOQ, SOX17,
LGALS1, UBE2C, EGR3, SDC2, IRS2, LPIN1, RGS2, RUNX2, SESN2, VCL, TST, ABCB11, DIO2, EIF2AK3, RBP1, NUSAP1, NUPR1, RGS16, RBBP4, CDKN2D, TCF7L2, ABCC4, NCF2, VDAC1, PGK1,
NES, CD38, NPM1, EEF1G, BARD1, ENO1, AKR1B1, CYB5A, FMO1, RHOU, CD4, LHCGR, JAK1, ITGB2, NFE2L3, ACTG2, POLA1, MYH10, HSPB2, MT1A, ITGA6, RET, PTGES, EPS8, GOLGA8A,
ERCC2, HNF1A, KRT19, PON2, ACACA, FGD4, MKNK2, DBF4, FCGR2B, NDC80, ABCB4, BMP2, RNF34, FAM110B, PRDX1, VWF, FDFT1, WDR1, LCK, HAS2, INSIG2, ADD3, RGS1, CDCA7, CDA,
PGR, CYP26A1, CCL3, SQLE, HSPB8, GAMT, CYP2B6, SLC25A4, STOM, RFC5, AGR2, KCNJ2, CDK5, ATP5MC1, MMP11, IFI6, FAM107A, STIP1, DES, UGCG, KCNH2, NOL3, S100A9, MAP2, S100A10,
ADIPOQ, ARHGAP29, KIF1B, MIR21, HNF4A, FADS1, SLC1A1, UCHL5, FOSL1, RAC2, ATP1B3, RAD23B, BHLHE40, SLC1A2, NFKBIB, IFNB1, NTF3, KLF5, THY1, SOX9, IL1RN, ANGPTL2, ARHGEF3, ACP3, ORM1,
CCL20, MME, VEGFC, SLCO2A1, BDH1, FANCD2, BGN, ATP7A, ACACB, ALDOC, VDR, LBH, HSD11B1, PFKP, PHLDA2, POLE2, DST, CD86, GFRA1, HSPA12A, IL11, ABCG1, PLPP3, SLC20A1, EP300,
MAFF, IFRD1, ARG2, KRT10, SPC25, CEACAM1, CD40, TPD52L1, PPP1R1B, RASL11B, REL, LEF1, HPGD, MCM6, LDHB, PENK, YWHAB, OLFML3, PKDCC, TFAP2C, PTPRG, GAS7, ELOVL3, ALCAM, NFIL3,
ATP5MG, MED13L, TSPAN4, APOE, ZFP36, XRCC3, PLSCR1, H1-0, PHGDH, P4HB, JAG1, DNMT3A, WNT4, FEN1, NR4A1, RARA, LMO7, PCOLCE, CAMK2A, MTUS1, LGALS3BP, DNAJB1, MEF2C, HELLS, DNAJC9,
KDM4B, SPRY1, OSBPL10, FAM110C, E2F4, UCHL1, PSAT1, SLC2A3, FRZB, IDO1, ZWINT, SLC27A2, RACGAP1, NR2F1, MYO1B, TOB1, JAK2, ALDH3A1, MAP3K5, APOB, MMP16, ABCA1, FOSB, CKAP2, TRADD,
LMCD1, CLDN3, TFF3, CDC34, FANCG, HDAC3, CTTN, MFAP4, TRAP1, CLDN2, TGM2, NPPB, AMFR, RAB21, RBM17, PRL, MAF, DNAJA1, FABP5, ROCK1, ITGB5, NOX1, SMAD1, MT1E, TFDP1,
SHH, FBXO5, ALDH7A1, ACSL1, PTPN21, TRIM28, MAP3K4, AK3, EIF4G2, GDF10, GLI1, MYCN, ACAT2, ADA, FKBP4, NKAIN1, DHCR24, SLC11A2, CRABP2, BAG1, PSRC1, STC1, ERRFI1, MSH6, FANCI,
MXI1, DHRS2, CLDN7, ST3GAL1, GSTT1, CDKN3, TSPO, TDRD7, ENAH, PDK4, NEDD9, PRKDC, UBC, LITAF, CHAC1, CAMK2B, CDT1, CPE, GCK, KLF6, NR0B2, GLIPR1, ACAA1, DLG1, TPP1,
SOX18, POU2F1, MYL9, EIF2A, ADAM17, MAPKAPK2, GEM, NFATC4, ANXA4, STRIP2, ABCC6, CYP24A1, SMPD1, MAP2K4, SLC6A6, HTRA1, JUND, SLC2A4, BCL6, SLC19A1, ADAM19, NFYA, MAP7, PRPH, HS3ST1,
CAP2, LBR, TENT5A, CCN4, CGA, ZFP36L1, TPX2, GSN, DDB2, RAN, CENPF, COL2A1, DCX, NTN4, CUL5, HBP1, NEDD4L, NUCLEOLIN, AHNAK, CXCL14, S1PR1, HK2, DCK, EMP3, FZD2,
RRAS2, RGS10, ABCA5, MAPK7, TPP2, CCK, ALDH3A2, COL6A1, PML, HNRNPA2B1, SELE, NBN, ENDOG, EIF4G1, NME2, TP73, GPR19, ARHGAP24, NUAK1, TMPO, ATF6, CDCA8, PLOD2, GPD2, FGF9,
CENPE, SOCS1, RASD1, LIFR, ACAN, SIRT2, NEXN, PRDX6, DHCR7, HMBS, PRKACB, WSB1, PAK1, SORL1, ENO3, MAP3K8, RCAN1, TGFBI, SHANK2, HNRNPR, TMEM158, S100A1, PAK2, WNT2B, SP4,
DAB2, TRIB1, ERCC5, BAMBI, AXIN2, EIF4A1, THBD, IL17A, CCL11, GLRB, CDCA3, IDH2, KCTD12, SOS1, STRA6, COX17, ARHGAP18, BCL2L2, FOXA1, UMPS, SOX2, TUBB2B, CYP2S1, ADM, PLLP,
PTPRA, NAIP, PPP1R13L, MAPT, VNN1, OLR1, PER2, FGFR3, MCM3, VCAN, TNFRSF12A, COMT, RACK1, CALD1, ASPH, GREB1, GINS2, FMO2, PLA2G12A, IL4R, NAV2, SLC7A8, SPTLC2, MID1IP1, FAM107B,
TNFRSF11A, NEK2, PRLR, DUSP4, LTF, ALAS1, CTSH, RGL1, MLPH, POLD1, MDK, SDC1, CKM, SLC2A5, FABP1, NCOA4, RRAS, CDH3, DTYMK, PPM1A, F11R, DNAJB4, HSPA4, CAPN10, SLC31A1,
BRAF, EGFLAM, IRF7, ACTA1, CD59, GRB10, FDXR, CTH, HSD17B1, TXN, MCM5, HPRT1, EFHD1, H4C3, SULF1, SNX10, DAXX, UGP2, PIK3R2, PTPRN2, AHCYL1, STAT5A, NREP, ATP5F1A, LBP,
E2F8, ACO2, GTSE1, ASF1B, SRD5A1, DHRS3, AOX1, ITGAL, ADAM9, LRRFIP1, PLPP1, NME4, IMPDH2, LTBP1, NFATC3, EIF4B, GBP1, CRP, DONSON, SNTB1, PCSK9, NR5A1, PROCR, AHCY, NOLC1,
FBLN1, TMEM97, IL7, RGS17, REV1, PHB1, STK17A, SLC38A2, UGT1A9, CALB1, XPC, TRAF1, CXCL5, CBX5, ATP5PO, RANBP1, TAFA5, CCNF, SESN1, CYP7A1, KLF9, TGFB3, AKR1C1, TAC1, RBM24,
SYNPO, ITM2B, NEK4, PAIP1, STK38, CRIM1, SEPTIN11, VASN, KRT5, TCF4, SOX4, EXOC4, STYX, SDS, MAPK13, ASL, CA12, TMT1A, RUNX3, DDX17, GPSM2, CES2, SELP, ZNF552, PLTP,
ABCD3, OSMR, EFNB2, FMO5, ADCY9, PLD3, GALNT3, BMP5, DRAM1, ZEB2, DDIT4L, ARPC1B, RELB, FBXO32, GAL, CKS1B, AHRR, TMSB10, TNFSF9, SERPINF1, LMO2, TLE2, SERTAD4, STS, CREM,
ELOVL6, CFB, CYP2C19, GCNT2, CORO1A, CARS1, SPSB1, CASP10, ATP2B4, GSTZ1, COL5A1, CA3, ADH1A, INHBB, PTPN13, GLRX3, CDCA7L, ME3, MFN1, LRIG1, EFEMP2, HBB, NDUFS8, WNT11, LY6D,
UHRF1, RAD50, ATP2A2, HSPH1, PNP, NHERF1, LIPE, S100G, ID4, PPP2CA, GRK5, NAB2, ADAMTS1, OGG1, LRP6, RHOJ, SART1, NAT1, RPA3, G2E3, RHOBTB3, MYOG, MYO5B, DLGAP5, RELN,
MGST2, TNNI3, SLC1A4, NID1, DMBT1, TOP2B, BCAR3, CUZD1, CPT1B, HAL, CBS, NR5A2, F2RL1, APOD, MAPK10, MUC1, PXMP2, ARHGEF2, TCF12, AMD1, H2BC5, FBXO9, TFF2, TRIM2, GRB14,
INCENP, PSMB10, MRE11, CCT5, APLN, MAP3K6, RPS27L, SRGN, NR4A3, TEAD1, RBM8A, GALNT2, POLR1H, SH3RF1, QKI, CEBPG, BCAT1, GGT1, EPHX2, BCL2A1, BHMT, LEPR, TP53I3, BOK, RAD51C,
SHMT1, GPAT3, COL12A1, DPYSL2, PPM1D, PDE4D, CRABP1, SLC25A30, FANCC, NMT2, KCNMA1, DEK, KLHL24, HMGA1, TUBB6, SMPDL3A, CXCL16, PRKCQ, FRMD4A, GSTT2, SOCS2, CBR1, S100A14, UFM1, CSTF2,
SH3YL1, EYA4, ECHDC3, DOK4, EFNB3, FABP7, VASP, ANP32A, ENTPD5, H3-4, LOXL1, DIO3, FOXQ1, BLM, CALM1, CYP2D6, MKNK1, TACC1, MACF1, GPR137B, GOLGA4, SMOC2, HINT1, PTPRE, EEF1A1,
GSTO1, UPP1, FGFR1, PCSK5, HOXA1, TF, HDAC2, NOCT, SCARB1, PDLIM7, ENPP1, PIGA, TPT1, PNMA2, ECH1, MARCKS, AQP1, CASP4, S100B, CSF1, SYTL2, NCKAP1, PPP4R3B, SLMAP, ADI1,
DUT, LAMC2, TDG, SORBS2, HNRNPAB, HHIP, CENPU, TIPIN, NUDT4, MEX3B, NUP58, RBMS1, CYP39A1, ROCK2, CDCA5, PEX11A, SMC4, SLC27A1, LAMA3, NAGLU, ARHGAP19, SCNN1A, BAG3, ASNS, MYD88,
PTP4A1, RASSF1, NDRG2, HSD17B4, N4BP2L1, B4GALT1, FZD5, F13A1, PRKAR1A, FOXP3, NUDT1, GSPT1, OAS1, DLK1, CD24, PPIF, HSD17B10, IER5, CSRP2, SORT1, ANGPT2, ZBTB16, SMC2, SOD3, CYP2A6,
SYP, CANX, PTX3, GDPD5, EIF1AX, CLEC11A, HDHD3, DEFA1, ITGB3, ATP5F1B, CXCL9, ATP1B1, SOHLH1, NR1H4, CYP2C8, PPP3CA, KRT1, FHIT, MELK, NT5E, BACH1, CCNH, SLC38A4, CYLD, CRYL1,
SLC26A2, CDC7, ANKRD13C, ZNF395, PKNOX2, FAM171A1, ST3GAL3, ARMC8, HTATSF1, PROS1, RAD51AP1, ALOX5AP, ASPM, FOLR1, GATA6, ADORA1, CRTC3, FCHSD2, PLPBP, CLIC5, KANK1, MYL6, GFI1, EHD2, YES1,
MBNL3, FAABTP, DVL1, PPM1G, LAMB3, BTG3, TCF19, P4HA1, NTRK1, CCL7, COX6A2, CD52, BSCL2, CSE1L, LIMA1, RECQL4, FOXM1, ATRX, CGB3, IGFBP6, KITLG, SFRP1, CAMK2D, FOXP1, MT1G,
LAMP2, PSMA1, TLR3, FBN1, CTSK, EIF5, IFT88, GPC4, KLK6, ATOX1, MYL7, LGALS4, PLEKHO1, MPRIP, COL13A1, TSPAN5, SEM1, NID2, ACY1, NANOG, DKK3, FZD4, PLCE1, NPR1, SLCO3A1,
IRF6, ELOVL2, MRPS2, CYP27A1, GLOD4, MED30, FAM171B, DLX4, PSMB3, FKBP1A, SPAG5, SLC16A3, PIK3CD, IL13, RGS4, SST, PBK, GLRX, CD74, AKR1B10, XRCC6, PLOD3, EPHA2, PRIM1, SDF2L1,
GAB1, DFFB, CD63, TTN, AKAP9, PGF, NBL1, CTSS, NFKB2, MMD, TKT, STX3, OLFM1, ACTG1, SEMA3C, SLC1A3, EPAS1, SNRPD1, ATP5ME, PIN1, RFTN1, LMO4, NELL2, ACP1, MORF4L2,
PYCR2, ZNF608, HSD3B2, TSHB, NTRK2, DGAT2, PSEN1, CCR5, PSMB1, NCOA3, SULF2, RASA2, RGS13, YTHDF2, RCBTB1, SMARCAL1, SNRPE, HNRNPA1, PRIM2, EMP2, HSD17B11, HDAC4, MAPK11, FBLN2, FNBP1,
STK17B, RAD23A, RBBP8, GAD1, FBP1, KIF2C, PDIA4, FOXN3, THNSL2, FAM20C, SH3BGRL, TROAP, HLTF, NDUFA13, CSPG4, AP1S2, MXD3, RBM5, RBPJ, COX7A2, MLLT3, LTBP2, PIK3CB, PSMB9, PSMB4,
RSAD2, CIDEA, SMOX, NCAPG, GNAI2, APOA4, TIPARP, NTS, HDAC5, TM7SF2, IFIH1, EIF3A, SP3, PSMC6, FDX1, TGFBR3, PSAP, ASAH1, TGM1, PSMC5, C1QA, APC, PCK2, RND2, CLP1,
JPH3, REM2, FAM3C, SYBU, SRPX2, RBBP9, METTL3, CSGALNACT1, CDC37, NMI, CTNND2, UQCRB, GRIK2, SUCLA2, MBD2, GPM6B, PLD2, COL6A2, TGFB1I1, DSP, NASP, RAP1A, TSC1, RPS3A, SOX11,
PSMC3IP, ITPR3, TNNC1, HTATIP2, PLK3, DUSP10, IL3, NFAT5, SLC25A20, CYP11B1, PCSK6, WWOX, CACNA2D1, POLG, TSHR, KIF3A, REV3L, GALNT10, SMTN, CRYAA, NPTX2, FOXJ1, TPBG, EPS8L2, ZMYND8,
SRPRA, CLOCK, GTF2I, ST7, PSMG1, UBL3, PRKRA, RALB, ANKH, VRK2, WTAP, MYL11, OLA1, PRSS12, OPCML, ANKRD28, MIS18BP1, UNC119, SKIC8, ATG3, PTHLH, CD55, GJB2, H1-2, ACTC1,
RUNX1, ACHE, ACADM, EIF2S1, BASP1, LPO, RPS6KA5, ETFB, ARHGDIB, ELAVL1, DUSP2, APLP2, HAO2, ATP7B, FOSL2, DUSP5, GPT, OPA1, AMIGO2, TUBA8, MATN2, PELO, POLR1B, PDLIM3, SCG5,
NDUFS3, PTER, E2F5, ARHGAP5, FRMD4B, HMOX2, ERP29, ALDH1A3, SMAD4, GLUD1, A2M, PLAC1, DENND1A, MIR10A, POLDIP2, ZNF385B, GPC1, CAV2, FGF10, PIK3R3, PGM1, FLNB, TTC3, ATF1, CAD,
RPLP0, IFNA1, LRP1, MRPL16, HCFC1R1, ARHGAP45, PSPC1, EXOSC5, CLN3, PXK, IFT122, XPA, TIMM8A, SMURF1, SREBF2, EIF5A, RNASE4, SHROOM3, NR1D1, ACO1, LNPEP, CDC42EP3, RIN2, HLA-C, SEC31A,
CDC27, PITX2, PLPP2, SFXN2, MCCC2, CHRNE, ELF1, LRBA, TLR2, GPM6A, FAM13A, GLDC, CHI3L1, KRT7, CHAF1B, CCL1, TAGLN2, PF4, IKBKG, PHLDA3, GHRL, NFIB, GCH1, GH1, IDH1,
HADH, MAT2A, SHC1, WFDC2, CTNNA1, AMACR, PDLIM1, H2AC6, CELF2, SLC25A10, PDPK1, RFC2, PPIC, MAPKAPK3, LIMCH1, ENTPD1, PRPS1, TUBG1, PPP1R2, HES5, COLEC12, KLF13, CYP3A7, ABI2, KAZN,
MSRB3, KDM5A, RPL36, SRR, AKAP8, BCAP29, LYPLAL1, RPL26, COMMD3, AQP3, NR4A2, PGD, SLC22A8, KLHDC8A, NEUROG1, CTNNBIP1, METTL21A, TMEM125, ZRSR2, ERN1, PPP1R3C, ECT2, DECR1, COX5A, CEP55,
CNN1, PTPRD, EIF4A2, FAH, F8, PRKAA1, ADCY6, NUCKS1, NCOA7, CTNND1, ASGR1, POLQ, RAB20, SARS1, FGFR2, KALRN, UCK2, KLF12, HSP90AB1, CDC42BPA, CISH, ETS2, LYPD1, FGFR1OP2, HOXD1,
IRAG2, SENP1, VAMP5, PHKG2, NAT2, PHYH, PRKACA, ATP6V1A, GAS1, DNASE1L1, ACOX1, MAFB, FST, DAG1, SLK, ITGB8, S100A13, CAV3, SULT1C2, TRAF5, LYPLA1, YY1, CTNNAL1, CAMP, GNL3,
MAPRE1, MBNL1, CRYM, S1PR3, YAP1, HLA-F, TXNL1, SLC4A4, RFC4, EDA2R, ALG9, ITPRID2, ANXA6, ABCC10, CAPN9, USP18, TBX3, NPY, BEX1, SIPA1L2, IGSF9, SCRN1, SCX, PTGES3, PBXIP1,
HNRNPH3, NUMB, MAD1L1, ALPK2, PCBD1, RCL1, POLD2, ABHD11, KIFAP3, MTHFD2, RPSA, COX6A1, CBX3, CSTF3, FXYD3, FGF8, FLOT1, PDLIM2, COX6B1, PSME4, SRPX, RAB3D, ITGB6, KIF20B, IFITM1,
TIA1, RARB, G6PC1, CYP7B1, WT1, EDNRA, RGS5, KIFC1, TNFAIP2, TUBA4A, ATG5, ITGA1, OIP5, FKBP1B, ABLIM1, HOPX, WDHD1, TPMT, TRPV2, CABLES1, MAP1LC3A, ESM1, BST2, FANCL, KLF3,
METRN, CUX2, WWC1, MTA1, PEX13, ATF7IP, PHTF2, DSTN, AGER, PIR, PRDX3, RBP4, ACOT1, ISG15, SFPQ, PLA2G2D, BCL2L12, NDFIP2, TTYH2, LY75, ARFGEF3, ZC3H3, EPN3, SLC25A28, ATG10,
PTGR3, RTN2, CTR9, MPPED2, BCLAF1, MAP1B, CAPG, PLK4, RBM3, ADK, CERS2, TENM1, CRYGS, FAM131B, STON1, GATM, RXRB, MVD, CNR1, KCNA5, RAD54L, TFDP2, ACTR3, WWTR1, ARRDC2,
CRY1, SLC67A1, ACOT7, TOPBP1, PRSS8, TBXAS1, TNS1, DLD, PSMC4, COQ8A, S100A6, DDHD1, IMPACT, MPZL2, CLPX, GABRP, TTF2, SLC39A11, ERC2, GTPBP4, SNRPA1, TNK2, DYRK1A, GLCCI1, ANXA11,
NEFH, SH3KBP1, DACT1, GLB1, APOM, LSR, LTBR, CDK5R1, ETV4, SMO, CD274, MSX2, PPM1B, TSPAN8, TTR, RRS1, AQP9, HDC, CST3, FAT1, NINJ1, IRAK1, IER2, ELAC2, EFCAB7,
SRP19, EPB41L1, EPB41L5, PLRG1, CBR4, MEGF6, ZIC2, LIF, AKR7A3, EREG, GPAM, PTGDS, CPT2, TUBB3, GAST, ADSS2, MEIS1, LRRN3, TMBIM1, SMAD9, SMYD3, TCF21, BMP2K, CEP57, GNAL,
RUVBL2, IGF2BP3, LFNG, TOMM70, ARSB, FABP6, TAOK3, NDUFS2, RERG, SIVA1, TAPBP, YPEL1, PSMB8, TBXA2R, COL5A2, POLB, KYNU, TCP1, TNFRSF19, ANLN, GATA2, RIF1, VAV3, MAP4, SIAH2,
P2RX4, ANP32E, GRINA, PDCD5, DDX5, ARRB1, HACL1, ATP2A1, SDCBP, CACNA1A, RSRP1, CYC1, RCAN2, CTSC, WEE1, MAOB, SMPD3, MCAM, CYP27B1, MX1, FOXA2, HHEX, MTR, SPRR3, AGR3,
GEMIN7, PRAP1, FBXL6, CCDC15, ABRAXAS1, PFN2, PPAT, HCK, CREG1, ADCY7, UBE2L6, FAM234B, SCPEP1, NABP1, SET, HPCAL1, VAT1, PPP2R2B, CIPC, PTPMT1, HAND2, MRPS16, IL20RB, RPP40, AMMECR1L,
CCDC28B, DDX52, MYO9A, A1BG, STRADA, C1GALT1, ADCY2, RFC1, EWSR1, RHBDF1, ATL2, UQCR11, LIMK1, GALNT7, EPSTI1, CHTF18, MYCBP, GASK1B, LPAR1, PRSS23, PTGR1, LSS, DNAJB9, UGT1A8, SULT1E1,
CD83, ITGA7, SKAP2, IREB2, TRAF4, CACYBP, PRKCH, PLCB4, DLC1, HSDL2, ACADVL, GPER1, PTGER4, SFTPB, UCP1, C3, PPT1, TNNT1, IGSF1, RNASET2, FXN, TCEA3, SAMHD1, NBR1, GRIK5,
GPRC5C, NKD1, SGK3, DSG2, CUL4A, NEO1, SUB1, ARID2, TBC1D8, RPL24, UGT2B17, KNG1, TUBA1A, PDIA6, PSMB6, HNRNPU, GARS1, RPL7, BMP1, FGFR4, SFXN1, FIGNL1, COL7A1, ZMAT3, FCGR2A,
TEK, CAPRIN1, NR0B1, SOAT1, BAZ1A, NFIA, VPS13C, PDSS2, EPB41L2, GPC6, COPS5, POLR3G, HOOK1, CERS4, MAN1A1, MATN3, DHPS, NIFK, MGAT3, FER, AP3S1, REPIN1, NCBP1, KLRK1, NSMAF,
RBM19, IGFBPL1, RHBDL2, PPM1E, GDF3, PDS5B, CD68, PAH, HNRNPL, TTYH1, KRT17, NAP1L1, SETD1B, TACC3, UCP3, TRIP13, FMO3, N4BP2L2, ZFHX4, ENTR1, TMTC2, ITGB7, FRAT2, PLCG2, EPYC,
SDK1, PBX2, NMU, GABPA, STK4, PLCH1, DEGS1, WNT3A, WDR82, PARP2, MUTYH, TMEM9B, RPL21, PPIB, TNFRSF25, NRXN1, SMC1A, MDM4, KDELR3, PTPRK, ST3GAL5, CADM1, FTH1, SERPINC1, GAS6,
PLG, TYR, GMNN, KYAT3, KIF21B, PAQR8, PUM1, CIB1, FAM114A1, GTF2A2, CREB3, CRELD1, STRN, IKZF2, TCIM, GLIS2, MDFIC, SCAPER, SAP30L, GRHL3, SOX3, SIN3A, CRYBG1, MYO5C, NOTCH2,
FSHR, SYNE1, FZD7, GSK3A, MAP4K4, GPT2, CMBL, SCARB2, ALOX12, CLDN5, SLC25A5, STK39, INSL3, CRKL, NUP210, MALT1, SMAD5, INPP5A, TCF7, JDP2, EML2, EHD4, SRI, PALM2AKAP2, FRMD6,
IL24, TXN2, MAFG, TPM4, PARK7, GSTK1, PNPLA2, HLA-B, PDX1, PLA1A, EIF1, TIMELESS, IFITM3, INHBE, MBNL2, MT-CO2, HK1, GNAS, MAPKBP1, LIX1, MISO1, G3BP1, PPID, RAD54B, ABCB6,
MYBBP1A, LRPAP1, FGF12, JAM2, IRX3, PALS2, TBC1D4, SHISA2, ESPN, UQCRFS1, RPL41, GPATCH4, FOXC1, PAPOLA, DUSP3, CLDN11, SLC30A1, APOA1, MECOM, POMC, ALPK3, OMG, PTK7, FBXW9, RASL10B,
SLC18B1, SHROOM1, EPB41L3, WBP1, SNAPC1, CBX2, DHX15, TMCC3, SPTLC3, SLC49A4, HOXB9, MICB, NKD2, NDUFB7, ANKRD46, RBM38, MCOLN1, PRSS35, FMN2, NIBAN2, CADPS, E2F6, RAB11FIP1, VASH1, RNF144A,
DOK2, BNC2, PANK2, SC5D, PGAM1, COX4I1, PDHA1, SERINC3, INHA, UBB, SLIT2, HIGD1A, DNAJA2, DBN1, IVD, CCT3, COL4A2, BCL10, GNRH1, GUSB, ADIPOR2, YWHAE, UBD, MDH1, CYB5R3,
CENPA, CCR1, SKA1, CDK2AP2, LRP4, ABTB2, MRPS18B, PIK3C2A, COL5A3, UROD, FXYD1, NDUFB2, FNBP1L, LGR5, HMGN1, ZDHHC2, FILIP1L, LACTB2, FAM162A, SH3BP5, MAGI1, ZC3HAV1, CDV3, CACNA1C, LSP1,
BMPR2, ITGB4, EGLN3, FGF21, ECI1, NR3C2, CYP51A1, MOK, KRT6A, APBA3, KANK4, LANCL1, ZFX, FRMD8, OTULINL, MYBPC3, CPNE3, ANKRD22, STAM2, UTP20, STK24, GRAMD2B, KCNN2, MT1F, IL2RB,
KPNB1, MTSS1, PALLD, PLN, LPCAT1, PIMREG, XRCC4, RPS24, BAIAP2L1, MIR34A, PMM1, PSMA3, BAG2, NUP88, ITPKA, CD81, SPINT2, ZFAND5, BCAT2, MSI2, AKT3, TIMM17A, PTPRN, RTKN, PLEKHA6
